negative regulation of bone remodeling
Bos taurus, Gene Ontology annotations

Any process that stops, prevents, or reduces the frequency, rate or extent of bone remodeling.

Identifier: GO:0046851
Synonyms: down regulation of bone remodeling; down-regulation of bone remodeling; downregulation of bone remodeling; negative regulation of bone remodelling
Parent terms: is a negative regulation of tissue remodeling; is a regulation of bone remodeling
Regulates: negatively regulates bone remodeling
Child terms with annotated genes: negative regulation of bone resorption (5)
Aspect: biological process
Evidence codes: IEA electronic annotation

Genes annotated directly (2):
- A0AAF6ZDH4: involved in, IEA
- GREM1 (gremlin 1, DAN family BMP antagonist): involved in, IEA

Further genes annotated to more specific terms (5):
- DUSP18 (dual specificity phosphatase 18)
- GPR137B (G protein-coupled receptor 137B)
- UBASH3B (ubiquitin associated and SH3 domain containing B)
- CARTPT (CART prepropeptide)
- GPR137 (G protein-coupled receptor 137)
